Gene list: loxl4
Species: Homo sapiens
Database: Harmonizome dataset GeneRIF Biological Term Annotations
Description: lysyl oxidase-like 4. This gene encodes a member of the lysyl oxidase gene family. The prototypic member of the family is essential to the biogenesis of connective tissue, encoding an extracellular copper-dependent amine oxidase that catalyses the first step in the formation of crosslinks in collagens and elastin. A highly conserved amino acid sequence at the C-terminus end appears to be sufficient for amine oxidase activity, suggesting that each family member may retain this function. The N-terminus is poorly conserved and may impart additional roles in developmental regulation, senescence, tumor suppression, cell growth control, and chemotaxis to each member of the family. [provided by RefSeq, Jul 2008] (NCBI Entrez Gene Database, 84171)
Set type: biological term
Association: gene-biological term associations from literature-supported statements describing functions of genes
Measurement: association by literature curation

Genes (6):
LOX, LOXL1, LOXL2, LOXL3, LOXL4, TGFB1
